# PD217363

Organism: Homo sapiens
Source: Probes & Drugs

Targets (4):
- HTT (huntingtin): biochemical pActivity 4.4
- MAPK9 (mitogen-activated protein kinase 9): biochemical pActivity 4.85
- MAPK10 (mitogen-activated protein kinase 10): biochemical pActivity 6.0
- MAPK8 (mitogen-activated protein kinase 8): biochemical pActivity 6.1
